Organism: Homo sapiens
Source: GenCC gene-disease validity submissions

Genes (1):
- GRIN2B (glutamate ionotropic receptor NMDA type subunit 2B): strong (autosomal dominant, Labcorp Genetics (formerly Invitae)) PMID:20890276 PMID:24272827; definitive (autosomal dominant, G2P) PMID:23934111 PMID:24272827

Disease: developmental and epileptic encephalopathy, 27
Identifier: MONDO:0014505
